GO term: succinyl-CoA hydrolase activity
Species: Xenopus tropicalis
Database: Gene Ontology annotations
Description: Catalysis of the reaction: H2O + succinyl-CoA = CoA + H+ + succinate.
Identifier: GO:0004778
Parent terms: is a acyl-CoA hydrolase activity
Aspect: molecular function
Evidence codes: IEA electronic annotation

Genes annotated directly (1):
- acot8 (acyl-CoA thioesterase 8): enables, IEA
